Organism: Homo sapiens
Source: Gene Ontology annotations
Aspect: biological process
Evidence codes: IDA direct assay; IMP mutant phenotype; ISS sequence or structural similarity

Genes annotated directly (6):
- ADIPOQ (adiponectin, C1Q and collagen domain containing): involved in, IDA PMID:10961870
- C1QC (complement C1q C chain): involved in, IDA PMID:10961870
- CEACAM1 (CEA cell adhesion molecule 1): involved in, ISS
- PRDM16 (PR/SET domain 16): involved in, IDA PMID:12816872
- RARA (retinoic acid receptor alpha): involved in, IDA PMID:19917671
- RUNX1 (RUNX family transcription factor 1): involved in, IMP PMID:9199349

Further genes annotated to more specific terms (2):
INPP5D TRIB1

GO term: negative regulation of granulocyte differentiation
Any process that stops, prevents, or reduces the frequency, rate or extent of granulocyte differentiation.
Identifier: GO:0030853
Synonyms: down regulation of granulocyte differentiation; down-regulation of granulocyte differentiation; downregulation of granulocyte differentiation
Parent terms: is a negative regulation of myeloid leukocyte differentiation; is a regulation of granulocyte differentiation
Regulates: negatively regulates granulocyte differentiation
Child terms with annotated genes: negative regulation of neutrophil differentiation (2)
